# inositol trisphosphate phosphatase activity (GO:0046030)

Organism: Homo sapiens
Source: miEAA, GO Annotations indirect mature

microRNAs (1):
- hsa-miR-26b-5p
